iModulon: Salicylic Acid iModulon
Species: Escherichia coli K-12 MG1655
Database: iModulonDB, dataset precise1k
Function: Salicylic acid efflux
Category: Uncharacterized
Method: independent component analysis of an RNA expression compendium
Expression variance explained: 0.11%

Member genes:
- bhsA (b1112): DUF1471 domain-containing multiple stress resistance outer membrane protein BhsA [Cell wall/membrane/envelope biogenesis]
- marR (b1530): DNA-binding transcriptional repressor MarR [Transcription]
- marA (b1531): DNA-binding transcriptional dual regulator MarA [Transcription]
- marB (b1532): multiple antibiotic resistance protein [Function unknown]
- yhcN (b3238): DUF1471 domain-containing stress-induced protein YhcN [Function unknown]
- aaeB (b3240): aromatic carboxylic acid efflux pump subunit AaeB [Intracellular trafficking, secretion, and vesicular transport]
- aaeA (b3241): aromatic carboxylic acid efflux pump membrane fusion protein [Defense mechanisms]
- aaeX (b3242): DUF1656 domain-containing protein AaeX [Function unknown]
- ybdD (b4512): conserved protein YbdD [Function unknown]
